Organism: Homo sapiens
Source: Enrichr library Rummagene signatures
Set type: gene sets mined from supplementary tables of open-access papers
Resource: https://rummagene.com/

Labelled down (46):
ADORA3, ALDH1A1, ASRGL1, CAMP, CD101, CD302, CD36, CD9, CLEC10A, CST6, CXCL10, CXCL9, DHRS9, EPHB2, F13A1, FABP3, FCN1, FCN2, FGL2, FOLR2, FOLR3, FUCA1, FXYD6, FXYD6P3, GPNMB,
GPR34, HLA-DMB, HS3ST2, KCNJ5, LGMN, LIPA, LRRN3, MNDA, MS4A6A, MS4A6E, PMFBP1, PYHIN1, RARRES1, RNASE1, SELENOP, STARD13, TCN2, TLR5, TLR7, TREM2, TSPAN4

Gene list: PMC3737193-pone.0070399.s005.docx-0-Supplementary Table S4 Results Of The Microarray Analysis Down-regulated Genes 1
Study: PMC3737193
